succinate-CoA ligase (ADP-forming) activity
Saccharomyces cerevisiae S288C, Gene Ontology annotations

Catalysis of the reaction: ATP + succinate + CoA = ADP + succinyl-CoA + phosphate.

Identifier: GO:0004775
Parent terms: is a succinate-CoA ligase activity
Aspect: molecular function
Evidence codes: IDA direct assay; IEA electronic annotation; IMP mutant phenotype; NAS non-traceable author statement; RCA reviewed computational analysis

Genes annotated directly (2):
- LSC1 (succinate--CoA ligase (GDP-forming) subunit alpha): contributes to, IDA PMID:9874242; IMP PMID:9874242; RCA (part of aerobic respiration; occurs in mitochondrion; has input hydrogenphosphate; has input ADP(3-); has input succinyl-CoA(5-)) | enables, IEA
- LSC2 (succinate--CoA ligase (GDP-forming) subunit beta): contributes to, IDA PMID:9874242; IMP PMID:9874242; RCA (part of aerobic respiration; occurs in mitochondrion; has input hydrogenphosphate; has input ADP(3-); has input succinyl-CoA(5-)) | enables, IEA

Complexes and other annotated entities (1):
- Mitochondrial succinyl-CoA synthetase complex: enables, NAS PMID:9874242; RCA (part of primary metabolic process; occurs in cytosol; has input hydrogenphosphate; has input ADP(3-); has input succinyl-CoA(5-)); RCA (part of aerobic respiration; occurs in mitochondrion; has input hydrogenphosphate; has input ADP(3-); has input succinyl-CoA(5-))
